Gene list: PMC6965011 F2
Species: Homo sapiens
Database: Enrichr library PFOCR Pathways 2023
Study: PMC6965011
Set type: genes read from a pathway figure of a published paper
Resource: https://pfocr.wikipathways.org/

Genes (9):
- FABP4 (fatty acid binding protein 4)
- RUNX2 (RUNX family transcription factor 2)
- PTH1R (parathyroid hormone 1 receptor)
- PTH (parathyroid hormone)
- FTO (FTO alpha-ketoglutarate dependent dioxygenase)
- PPARG (peroxisome proliferator activated receptor gamma)
- JAK1 (Janus kinase 1)
- METTL3 (methyltransferase 3, N6-adenosine-methyltransferase complex catalytic subunit)
- GDF11 (growth differentiation factor 11)
